# mRNA 5'-diphosphatase activity (GO:0034353)

Organism: Homo sapiens
Source: miEAA, GO Annotations indirect mature

microRNAs (1):
hsa-miR-615-3p
